GO term: phosphoric diester hydrolase activity
Species: Candida tropicalis MYA-3404
Database: Gene Ontology annotations
Description: Catalysis of the hydrolysis of a phosphodiester to give a phosphomonoester and a free hydroxyl group.
Identifier: GO:0008081
Parent terms: is a phosphoric ester hydrolase activity
Child terms with annotated genes: cyclic-nucleotide phosphodiesterase activity (3); C-type glycerophospholipase activity (2); D-type glycerophospholipase activity (2); glycerophosphodiester phosphodiesterase activity (2); glycerophosphocholine phosphodiesterase activity (1)
Aspect: molecular function
Evidence codes: IEA electronic annotation

Genes annotated directly: enables, IEA (10):
PHO81, CTRG_02805, PDE1, PDE2, PLC2, CTRG_01371, CTRG_01237, CTRG_00797, GDE1, PLC1

Further genes annotated to more specific terms (3):
- CTRG_04313 (N-acetylphosphatidylethanolamine-hydrolyzing phospholipase D)
- PLD1 (phospholipase D)
- CTRG_00666 (2',3'-cyclic-nucleotide 3'-phosphodiesterase)
